PGLS
Homo sapiens, Harmonizome dataset Pathway Commons Protein-Protein Interactions

6-phosphogluconolactonase.  (NCBI Entrez Gene Database, 25796)

Link: http://www.ncbi.nlm.nih.gov/gene/25796
Set type: interacting protein
Association: protein-protein associations from low-throughput or high-throughput protein-protein interaction data
Measurement: association by data aggregation

Genes (9):
NRF1 UBC MDFI EWSR1 PLSCR1 TERF2IP POT1 SUMO2 TERF1
